Organism: Homo sapiens
Source: Enrichr library Virus-Host PPI P-HIPSTer 2020
Set type: human proteins that interact, or are predicted to interact, with a virus or viral protein
Resource: http://phipster.org/

Genes (28):
- ARRB2 (arrestin beta 2)
- ATM (ATM serine/threonine kinase)
- BRCA1 (BRCA1 DNA repair associated)
- CSNK2A1 (casein kinase 2 alpha 1)
- DHX9 (DExH-box helicase 9)
- ELAVL1 (ELAV like RNA binding protein 1)
- EP300 (EP300 lysine acetyltransferase)
- ESR1 (estrogen receptor 1)
- GRB2 (growth factor receptor bound protein 2)
- HSPA8 (heat shock protein family A (Hsp70) member 8)
- MAGOH (mago homolog, exon junction complex subunit)
- PSMD4 (proteasome 26S subunit ubiquitin receptor, non-ATPase 4)
- RAD23B (RAD23 nucleotide excision repair protein B)
- SFN (stratifin)
- SIRT1 (sirtuin 1)
- STAT1 (signal transducer and activator of transcription 1)
- TERF1 (telomeric repeat binding factor 1)
- TERF2 (telomeric repeat binding factor 2)
- TK1 (thymidine kinase 1)
- UBC (ubiquitin C)
- UBD (ubiquitin like modifier D)
- VCP (valosin containing protein)
- YWHAB (tyrosine 3-monooxygenase/tryptophan 5-monooxygenase activation protein beta)
- YWHAE (tyrosine 3-monooxygenase/tryptophan 5-monooxygenase activation protein epsilon)
- YWHAG (tyrosine 3-monooxygenase/tryptophan 5-monooxygenase activation protein gamma)
- YWHAH (tyrosine 3-monooxygenase/tryptophan 5-monooxygenase activation protein eta)
- YWHAQ (tyrosine 3-monooxygenase/tryptophan 5-monooxygenase activation protein theta)
- YWHAZ (tyrosine 3-monooxygenase/tryptophan 5-monooxygenase activation protein zeta)

Set: Yaba-like disease virus 84R protein (gene: 84R)
